# L-proline biosynthetic process

Organism: Escherichia coli K-12
Source: Gene Ontology annotations
Aspect: biological process
Evidence codes: IBA biological aspect of ancestor; IEA electronic annotation; IMP mutant phenotype

The chemical reactions and pathways resulting in the formation of L-proline, an L-enantiomer of a chiral, cyclic, nonessential alpha-amino acid found in peptide linkage in proteins.

Genes annotated directly (4):
- proC (pyrroline-5-carboxylate reductase): involved in, IMP PMID:6255065; IEA; IBA
- proB (glutamate 5-kinase): acts upstream of or within, IMP PMID:4598010 | involved in, IEA; IBA
- proA (glutamate-5-semialdehyde dehydrogenase): acts upstream of or within, IMP PMID:791096 | involved in, IEA
- putA (fused DNA-binding transcriptional repressor/proline dehydrogenase/1-pyrroline-5-carboxylate dehydrogenase PutA): involved in, IEA

Identifier: GO:0055129
Parent terms: is a L-proline metabolic process; is a glutamate family amino acid biosynthetic process
